# Ischemia of kidney

Organism: Homo sapiens
Source: Enrichr library DisGeNET
Set type: genes associated with a disease
Resource: https://www.disgenet.org

Genes (98):
- NFKB1 (nuclear factor kappa B subunit 1)
- PRKAA2 (protein kinase AMP-activated catalytic subunit alpha 2)
- FOXC2 (forkhead box C2)
- IL1A (interleukin 1 alpha)
- TXN (thioredoxin)
- RNF19A (ring finger protein 19A, RBR E3 ubiquitin protein ligase)
- NT5E (5'-nucleotidase ecto)
- OGA (O-GlcNAcase)
- CCL5 (C-C motif chemokine ligand 5)
- TFF3 (trefoil factor 3)
- PARP1 (poly(ADP-ribose) polymerase 1)
- ATF3 (activating transcription factor 3)
- CTH (cystathionine gamma-lyase)
- BLVRA (biliverdin reductase A)
- CASP1 (caspase 1)
- DECR1 (2,4-dienoyl-CoA reductase 1)
- MAPK14 (mitogen-activated protein kinase 14)
- PRKAB1 (protein kinase AMP-activated non-catalytic subunit beta 1)
- IL11 (interleukin 11)
- TLR4 (toll like receptor 4)
- IL1B (interleukin 1 beta)
- MYD88 (MYD88 innate immune signal transduction adaptor)
- CCL2 (C-C motif chemokine ligand 2)
- RIPK2 (receptor interacting serine/threonine kinase 2)
- SERPINC1 (serpin family C member 1)
- PECAM1 (platelet and endothelial cell adhesion molecule 1)
- KL (klotho)
- HMOX1 (heme oxygenase 1)
- AHSA1 (activator of HSP90 ATPase activity 1)
- GDNF (glial cell derived neurotrophic factor)
- REN (renin)
- EPHA2 (EPH receptor A2)
- GRAP2 (GRB2 related adaptor protein 2)
- AGT (angiotensinogen)
- VHL (von Hippel-Lindau tumor suppressor)
- PTPRC (protein tyrosine phosphatase receptor type C)
- FOXO3 (forkhead box O3)
- TP53 (tumor protein p53)
- MIR155 (microRNA 155)
- LCP2 (lymphocyte cytosolic protein 2)
- IL18 (interleukin 18)
- ITGAM (integrin subunit alpha M)
- BCL2 (BCL2 apoptosis regulator)
- IL6 (interleukin 6)
- MAPK1 (mitogen-activated protein kinase 1)
- MSC (musculin)
- CLU (clusterin)
- VCAM1 (vascular cell adhesion molecule 1)
- SDC1 (syndecan 1)
- POLDIP2 (DNA polymerase delta interacting protein 2)
- FGFR1 (fibroblast growth factor receptor 1)
- CRP (C-reactive protein)
- SLK (STE20 like kinase)
- MIR24-1 (microRNA 24-1)
- SGK1 (serum/glucocorticoid regulated kinase 1)
- KNG1 (kininogen 1)
- GFER (growth factor, augmenter of liver regeneration)
- MIR21 (microRNA 21)
- NOD2 (nucleotide binding oligomerization domain containing 2)
- PAX2 (paired box 2)
- HIF1A (hypoxia inducible factor 1 subunit alpha)
- COL18A1 (collagen type XVIII alpha 1 chain)
- GRN (granulin precursor)
- PPIG (peptidylprolyl isomerase G)
- EGR1 (early growth response 1)
- SSRP1 (structure specific recognition protein 1)
- TGFB1 (transforming growth factor beta 1)
- HSPG2 (heparan sulfate proteoglycan 2)
- CRK (CRK proto-oncogene, adaptor protein)
- RNU1-4 (RNA, U1 small nuclear 4)
- BGN (biglycan)
- CCL3 (C-C motif chemokine ligand 3)
- CD55 (CD55 molecule (Cromer blood group))
- HMGB1 (high mobility group box 1)
- GPR4 (G protein-coupled receptor 4)
- CD59 (CD59 molecule (CD59 blood group))
- NOD1 (nucleotide binding oligomerization domain containing 1)
- STC1 (stanniocalcin 1)
- TLR2 (toll like receptor 2)
- SAT1 (spermidine/spermine N1-acetyltransferase 1)
- GLO1 (glyoxalase I)
- BSG (basigin (Ok blood group))
- IL37 (interleukin 37)
- EPAS1 (endothelial PAS domain protein 1)
- CCN1 (cellular communication network factor 1)
- PRKAA1 (protein kinase AMP-activated catalytic subunit alpha 1)
- HSD11B2 (hydroxysteroid 11-beta dehydrogenase 2)
- AIMP2 (aminoacyl tRNA synthetase complex interacting multifunctional protein 2)
- SELE (selectin E)
- SELL (selectin L)
- FST (follistatin)
- CHI3L1 (chitinase 3 like 1)
- NTN1 (netrin 1)
- IL10 (interleukin 10)
- SPHK1 (sphingosine kinase 1)
- PTGIS (prostaglandin I2 synthase)
- LCN2 (lipocalin 2)
- CXCL8 (C-X-C motif chemokine ligand 8)
